Dorsal peduncular area, layer 6a
Mus musculus (genes given as human orthologs), Harmonizome dataset Allen Brain Atlas Adult Mouse Brain Tissue Gene Expression Profiles

Set type: tissue
Association: gene-tissue associations by differential expression of gene across tissues
Measurement: gene expression by in situ hybridization

High expression (595):
ARHGEF39, ALDH1B1, NASP, NCAPG2, C8orf58, TMEM131L, CXCL12, SEPHS1, PTGS1, SLA, IMP4, ANKRD45, CENPE, NLRP3, TEDC1, CALHM4, IGSF21, RAB3A, ARHGAP25, KIAA1217, TRMT61A, PTPN21, MFSD1, IL11RA, KPNA2,
MADD, NTAQ1, DCUN1D3, LDHC, LACTB, STMN1, TNFRSF19, ST3GAL1, RNASEL, SEC24D, WASF3, GRIK3, ALG10, CCN2, SEPTIN12, CTC1, PCNA, THBS4, PIANP, GPR65, BUB1B, PXK, WDCP, WDR12, RAI14,
GPBP1L1, BMP2, NAGS, NUDT19, CDCA2, CXCR4, ST6GAL2, RBPJL, ERN1, SDK2, MEFV, TOP2A, WNT16, KCTD20, CCND2, RPS19BP1, UBE2K, USF2, BMP3, RTTN, SLC26A3, STC2, NFIB, SIX5, GRK3,
HIVEP1, TMED1, KCNIP3, LOC646862, ADNP, CD226, OR8I2, PSMD8, NCOA3, ME3, RPL7L1, YDJC, PIWIL2, COL12A1, GUCY2D, DCHS1, EIF4A1, CTTNBP2NL, AFG2A, TAS2R10, PCDHA13, GPC2, YRDC, EPN2, B3GALT2,
LETM2, TMEM63C, PEMT, GNG12, TACC3, MCM2, SGTB, SNCA, RTN3, RRM2, CCDC185, PRRT3, CYP7A1, SYN2, TSN, CLVS1, GRPEL2, TPX2, TNIP3, EZH2, MORC4, GTF3C1, ELP5, CLDN18, HS3ST2,
ADAM10, TMEM139, FANCD2, NIPAL3, H2AC25, OCEL1, STK11, CHD9, HNRNPAB, KIF20A, EPHB6, CYFIP2, SFT2D1, S100A6, MSL3, LMNB1, MMP16, TBR1, GNAT1, PIK3CB, TMTC2, C11orf91, BTRC, DXO, LOXL4,
MMP7, SYT7, HK1, CEP192, SSBP3, SOX11, CDIPT, TLE4, SLC16A5, CCDC80, SLC3A2, CRYGD, GRN, SULF2, MIDN, ZFR, DACT1, PRSS35, CDC27, SMC4, KRT15, RGS11, PMS2, GPR176, SP8,
CAMK1, MED11, PRSS12, B3GAT1, S1PR3, GJB4, FMN2, SPATA13, AKR1C3, SCAMP5, NEDD9, PTP4A1, PGAM5, GTSF1L, ZNF839, PCSK5, TMEM238, ARPC3, SLCO1A2, RBP4, CASP2, SLC2A4, LRIT1, CRKL, SNX13,
ENTPD8, DKK4, RBM34, TBC1D24, ZNF287, PCDHA12, DLC1, CCN3, FBXW9, DNAH14, CDH13, PI4KA, STXBP2, CDKL3, HSPA4, GOLM2, PEX26, LTO1, NAB1, CSNK2A1, PAMR1, CDCA3, GALNT14, NDC1, CIMAP1C,
GPRC5A, HIP1R, RAD18, CNRIP1, SOX5, CNOT6, TM4SF5, C17orf58, RASAL1, C19orf38, DMRTA1, TCP1, COPZ1, PCMTD2, FXYD5, DCX, MAGEB18, FBXL18, MBIP, CASP16P, AGER, PFKP, XPC, ZDHHC9, FAM221B,
NDUFC2, TET2, MTMR6, MTMR3, CNTN1, SYNGR1, MDGA2, TP53INP1, SOX4, PROM1, COL23A1, DNM1, PDE1A, SALL1, ATXN10, CLEC4A, WWOX, KHDRBS3, CCL5, NDST3, CFDP1, INTS14, LSP1, UNC93A, TCAF1,
AQP8, TMEM52, ACBD4, TRIM6, ANKEF1, UBN1, FIGLA, KAT6A, ROGDI, ATAD2, PLEK, STYXL2, CHSY3, ATP6AP2, ATP6V0C, THSD7B, CFD, ASAP2, C5orf34, NR2E1, CACNA1D, EVI5, ELP4, COQ10B, LARP7,
SLC30A10, BAK1, WNT10A, NCAPD2, MAP3K10, MORN4, COL5A1, SEPTIN9, DNMT1, TMEM74, HIVEP3, TAS2R13, GINS3, C8orf82, PSME4, ROS1, VHL, COG3, CORT, GFRA2, STK40, VN1R4, RRAGA, SLC15A4, HTATIP2,
DAPP1, RHOT2, GRM3, CFAP90, VOPP1, STX11, CNTROB, ADRB1, L3MBTL1, AAMP, LLPH, CDH2, THRA, PPP2R1A, PLK2, TNNC1, NFYA, TBC1D8, OGFRL1, TSGA10, HPCAL4, SLC30A5, RMDN1, FOXM1, C2orf81,
CPLX3, G2E3, GOLGA4, IRF4, HSF5, CTSG, GUCY1B1, VAMP2, CA13, PDAP1, MAP1B, NDUFB9, NUMBL, ISG20L2, GLRA2, ABT1, ACOT1, SYN1, PMPCA, SSTR4, PHF13, CXADR, PPME1, ATP6V0B, LEP,
GNPDA2, PPID, DRD1, PRICKLE1, DMAC1, RUNX2, RCVRN, SLC25A16, RNF133, DRAXIN, HERC4, NT5DC1, MORN1, ST3GAL5, YPEL1, MMS22L, IGF1R, COL6A1, GREM2, GRB2, SPN, CAMP, IFT140, GMPR, ACTL6A,
REG4, AMBP, ETS2, CYP2E1, RAB3B, COX15, KCNMB4, HSD17B6, TTK, PPEF1, LYAR, GTF2H3, NUDT22, SNUPN, PDIA2, MB, SLC6A7, OXLD1, POLR2F, FZD6, GTPBP2, SLC11A1, NOPCHAP1, COMMD4, MMP17,
BBS1, TULP3, FXYD7, RAB26, A3GALT2, PTGES3L, SYT5, ELL3, KDM3A, CEP68, HPRT1, LRP4, AIPL1, SCN2A, TEX46, PNLIPRP1, MARCHF6, AMDHD1, RIMS4, TMEM121, ASF1A, ACVR2B, ASB12, CSGALNACT1, CKAP2,
OLA1, HMGXB3, FBLN2, PDGFC, C8orf74, ZNF365, TMPRSS12, CEP89, TRIM40, PRKAB1, SFMBT1, CTDSP2, STRN4, UNC13A, PTK2, ACVR1B, VPS51, CIC, PNMA2, CYRIA, RNPEP, PTGER3, DYNLL1, KRT80, PSMD2,
CTH, BRME1, CSNK1A1, LRCH4, SLC22A1, SLC41A1, KYAT1, PLEKHA2, TMEM175, DIP2B, ZBTB33, NEURL1B, DLX2, DLG2, CLEC5A, STK26, ZNF726, PIP4K2C, FBXW4, NARF, NPTX1, AP3M2, TMEM40, PHF2, ARK2C,
PHF14, MESP1, CHM, TCAP, MLLT11, ARHGDIA, ACAD10, WDR19, CLDN14, FGF3, DCAF13, UBE2C, PTPRU, NLRP6, CPSF4L, PPP3R1, SLC17A4, MFN2, P4HA1, CWH43, ASPM, MPV17L, PHIP, TBX2, PNRC1,
MCM7, LENG9, PLCL2, POU3F4, PRC1, GPR20, NEDD1, PCDHA4, CHIC2, NEUROG2, TMEM132A, DNAJC6, WDR47, CHL1, CDH11, PFDN4, STRBP, BLOC1S3, USP34, H2AC4, MPP7, CCNY, MAN2B1, CDC25C, PCDHA5,
FIS1, CHAF1A, STK32C, MGAT4C, WIPI2, ACOT4, MBTPS2, TMEM50A, PCDHA9, LUC7L3, SPAG16, TEX47, SEMA4B, FPR2, CEMIP2, ADGRL1, CRISP2, MARK2, NCKAP1, ROCK2, CYB5A, KPNA7, TMEM64, RARB, ZMYND19,
LINS1, RAB23, DSCAML1, DEDD, FOXS1, CYB561D1, LDHA, ACOT12, LOC100506944, STX7, CDKL4, RXRG, TAF15, CDK18, CHD3, KCNK7, PIK3R1, MYO5A, ARF3, CWC25

Low expression (592):
ACKR4, PRKD1, CRYBG1, NCR1, LOC100129924, CCR8, CITED1, CLPSL2, SLC41A3, NEK3, AP1S2, EPO, GCK, EPHA1, SPG7, PI15, SNRNP25, FMN1, AGMAT, SLC35G1, STOML3, MEPE, MLXIPL, MOS, KRT16,
GBP7, KCNE2, CCKAR, OTOG, AS3MT, TTC34, EPHX1, IRX4, DBX1, CBR1, SLCO4A1, DNAAF19, PLAC1, BIRC7, SEC16A, LPAR5, FBN1, SYT8, HES6, STBD1, SLC39A8, RIPPLY2, LYRM1, IGFALS, TCEAL9,
IL12RB2, SVOPL, IFNG, ZNF566, TMPRSS11D, SDR42E1, CLTA, TRAM1L1, CLDN17, ACADVL, SLC27A2, NDRG3, ARHGAP30, TMEM184C, NXN, PRLR, HLX, KATNA1, OR52J3, BMP5, MBLAC2, TCIM, JADE1, GNAT3, STOML2,
ATP13A4, IZUMO3, DCPH1, PARP16, MEOX1, GGT1, IDO1, MPL, TNS2, TMEM229A, OPLAH, TKFC, GCNT3, CABLES1, STAT1, NLRP5, HOXB2, EFCAB9, NEMP1, ZNF175, ZNF780A, LIM2, S100A3, PRELP, MORN2,
PLSCR3, OR13D1, TTLL7, ZBTB7C, CCL19, SASH1, SGCG, SDR9C7, HIBCH, TGM6, CCDC92, PLIN1, DUS1L, FGF1, NUDT5, FBN2, PRKCSH, G6PC1, SAMD4A, TAF4B, CHRM5, RHOD, SEPTIN6, NR1I2, CARD9,
RNF115, DCUN1D1, RMDN2, DES, UBE2F, ARRDC2, PNPLA3, TARM1, TCN2, NAXE, EPHB4, EPGN, SLC2A2, PIGT, ANKRD65, TPD52L2, COPZ2, FBXO44, FZD9, HGSNAT, PNPLA7, TMEM147, PRSS36, CMTM3, MAP7D3,
PI4K2B, LAX1, TEKT5, TRAF2, KPTN, CLDN22, DAZ2, CADPS, ATP6V1B2, HTRA2, MEDAG, TFB1M, LCAT, VAMP1, ABAT, NID2, ERBB2, PPCS, CCT8L2, GJA5, TSC22D4, CLN3, IKBKB, FSHB, MANSC4,
PALM2AKAP2, PEX6, ACE, SCEL, LUM, NFKBIE, PGF, ASGR1, PANX3, GSTA3, KRT34, RCAN3, COX4I1, TLR6, ZNF358, UBA3, ARAP1, CCDC68, CPLANE1, TIMM17B, C12orf71, SSTR5, IMP3, WNT1, SLC34A2,
HPS6, KDM8, NXT2, TMEM207, C2orf68, MARCHF4, FBXL21P, MS4A5, SOX21, DNM2, G6PC2, MBNL3, DDRGK1, GPATCH2, APBB1, SLC4A2, RILP, DEPTOR, TRAPPC3, ZKSCAN2, ANKRD33, SNTB1, LAPTM4A, UBL4B, LPIN1,
ZFP37, SMC1B, YARS1, VPS26C, GPLD1, SLAMF9, SLC41A2, PPAT, CLTRN, GADD45A, CCDC22, POLE3, PIP4P1, MEAF6, ERAS, HOXA5, GFRA4, PLPP2, GFI1B, SNRK, DCDC2, AP5Z1, INTS9, PLAAT3, PFDN2,
SLAMF6, EVPL, GPR63, PPARG, FSTL3, LEMD2, ZNF551, EPHX3, NCAPH, NAT2, C19orf18, NFKBIB, SDSL, PKLR, ATP6V1B1, BPHL, DUS4L, MYL9, CSAD, ADAM11, SNX27, NOP53, ZNHIT6, SLC3A1, TVP23A,
UBAC1, TSTD1, C18orf54, SPATA21, ZSWIM8, CAVIN2, EHD2, NUAK2, MACROD1, LY6G5B, HSPB7, TXNRD3, NFX1, ACTL9, GRAP2, CSRP3, MIDEAS, GNAS, ATL3, PSMB3, MID1IP1, SHCBP1L, HDAC10, RAB27A, POMC,
ANKRD23, RAB17, PLA2G10, TRIM28, TNNI2, TMEM154, TERF2IP, XK, HEMK1, ZDHHC20, MPI, SDHAF3, SLC29A1, WDSUB1, DDO, C1QL2, FBXO40, GBP4, ZNF665, SMPDL3B, PAPPA2, CASTOR1, CER1, LSMEM1, CRYGN,
MAP3K11, CSGALNACT2, CFAP251, SH3BGRL2, AARD, PIP5K1B, SIGMAR1, GRIN2D, SPTA1, TMEM38A, RPP14, PYCR3, BMP6, CAVIN1, HSCB, AAMDC, ANGPT2, EFEMP1, DNAJC1, SDF4, OR51A7, WDR86, CD83, ICE2, RTP4,
AFP, NUPR2, KRT27, ABHD11, COL22A1, PTPRCAP, DDX60, JAM2, PDZK1IP1, TAS1R1, GGT6, TSPAN9, HES7, STMN4, LPIN3, PLCE1, SLC16A6, TNFSF18, TGM4, PARVA, MCRIP2, GAS1, TMX4, CDH22, NEU2,
RECQL4, SACK1H, KLHL1, SLC6A9, RENBP, JSRP1, RIOK1, EMB, PPP1R3A, NAA20, CUBN, FOXH1, IRAG1, SHMT2, RHBDF2, AWAT2, GDAP1L1, SLC37A2, TMEM205, VARS2, AASDH, TAF13, HNF1B, VDR, FBXO21,
APLNR, DGCR2, COL5A3, ARHGAP24, FGL2, KIZ, SPEF2, CDKN2D, DDX3Y, PHPT1, RANBP10, SLC35F4, HK3, TEFM, ZNF559-ZNF177, GSC2, VGLL1, RXFP4, RS1, ICAM4, C4orf50, MPP4, ADCY10, GTF2A1L, RSRC1,
CD8B, FAM162A, IL2RB, DRAM1, TIE1, SLC22A8, ADM, YWHAZ, COL1A2, PPOX, RSPO4, NUP43, FAM89B, C11orf97, RIPPLY3, DBP, ASAH1, PTGIS, ORC3, GPN1, PALS1, AP5S1, ATP1B2, IL6ST, GBP6,
PLEKHA8, OR2B11, MYORG, GRSF1, CMAS, LCP1, MROH1, ADAP2, ODF2, ANKRD29, PLA2G2D, CTSC, BLOC1S5, KLHDC8B, TRAF3IP3, EARS2, SPRY1, MPHOSPH6, LIAS, FNDC3A, AK3, APAF1, ALS2, GPR151, ITIH5,
BTBD2, DNAJC21, GPHN, CGNL1, HERPUD1, TMT1B, INPP1, PRR32, GDF9, TPRG1L, GAB3, PCDHA2, NUP155, TRAF5, PDHA1, URB1, EFEMP2, ARMC7, MRPL47, SYVN1, SLC25A20, ERCC6L, PIGZ, FAM163A, FAM178B,
MED12L, NRG3, F10, THG1L, UNCX, ITGAE, C1R, KLK10, GPR157, OLIG2, RWDD4, ITIH2, MTF1, DSE, IL1R1, WFDC1, DTNBP1, TAT, TSNAXIP1, TDRD9, CD40, RASSF8, CYREN, OR10J5, RAB4B,
BEST1, UGT2A2, ALDH1A2, NUDT12, CNBD2, NEURL3, LAMP1, SRSF11, CASTOR2, EDA2R, ELAPOR2, ZFP91, CWC22, SLC52A2, PLA2R1, DMC1, GALE, SARDH, SCGN, REEP4, SRGAP1, CYSLTR1, KCNMB2, RBM47, NCDN,
NDUFAF3, PRMT7, RAB43, IL33, PGM3, YIPF6, RTP2, EIF3G, TRIM26, TKTL2, RNASE2, POLL, ARHGAP9, IRAK1, BDKRB1, SOAT2, CACNB2, AMPD2, STARD9, BTD, CYP39A1, CFAP221, FNTB, TRIM29, HSPA4L,
NMU, BMS1, POR, PGK1, GPR171, LAT2, CLCN6, EIF2B1, TSGA10IP, WDR46, BTBD9, PABPC4L, PCDHB11, C2CD3, FAM20A, PEX16, MICB
